# 3'-5' DNA helicase activity

Organism: Nakaseomyces glabratus CBS 138
Source: Gene Ontology annotations
Aspect: molecular function
Evidence codes: IEA electronic annotation

Unwinding a DNA helix in the direction 5' to 3', driven by ATP hydrolysis.

Genes annotated directly (1):
- CAGL0H00759g: enables, IEA

Further genes annotated to more specific terms (3):
- CAGL0K02431g
- CAGL0J06424g
- CAGL0M05423g

Identifier: GO:0043138
Synonyms: 3' to 5' DNA helicase activity; ATP-dependent 3' to 5' DNA helicase activity; ATP-dependent 3'-5' DNA helicase activity
Parent terms: is a DNA helicase activity
Child terms with annotated genes: single-stranded 3'-5' DNA helicase activity (3)
